Organism: Danio rerio
Source: Alliance of Genome Resources disease annotations
Evidence codes: IEA electronic annotation

Associated genes (1):
- dnaaf5 (dynein axonemal assembly factor 5): implicated via orthology, IEA based on DNAAF5 (Hsa), Dnaaf5 (Mmu)

Disease: primary ciliary dyskinesia 18
A primary ciliary dyskinesia that is characterized by autosomal recessive inheritance with outer and inner dynein arm defect, early infantile onset of recurrent sinopulmonary infections, male infertility, and variable occurence of situs inversus and has material basis in homozygous mutation in the HEATR2 gene on chromosome 7p22.
Identifier: DOID:0110604
Synonyms: CILD18; DNAAF5-RELATED CONDITION; primary ciliary dyskinesia 18 with or without situs inversus
Parent terms: is a primary ciliary dyskinesia
